FNBP1L
Homo sapiens, miEAA, NPInter mature

microRNAs (52):
- hsa-miR-105-3p
- hsa-miR-10a-3p
- hsa-miR-1197
- hsa-miR-125b-2-3p
- hsa-miR-1279
- hsa-miR-1286
- hsa-miR-1297
- hsa-miR-137-3p
- hsa-miR-144-3p
- hsa-miR-150-3p
- hsa-miR-15a-3p
- hsa-miR-15b-3p
- hsa-miR-16-1-3p
- hsa-miR-181a-2-3p
- hsa-miR-1827
- hsa-miR-1913
- hsa-miR-26a-2-3p
- hsa-miR-26b-3p
- hsa-miR-300
- hsa-miR-302a-3p
- hsa-miR-30a-3p
- hsa-miR-30b-3p
- hsa-miR-30c-1-3p
- hsa-miR-30d-3p
- hsa-miR-30e-3p
- hsa-miR-3133
- hsa-miR-324-3p
- hsa-miR-340-3p
- hsa-miR-369-3p
- hsa-miR-373-3p
- hsa-miR-377-3p
- hsa-miR-381-3p
- hsa-miR-424-3p
- hsa-miR-4282
- hsa-miR-497-3p
- hsa-miR-501-3p
- hsa-miR-502-3p
- hsa-miR-505-3p
- hsa-miR-511-5p
- hsa-miR-519a-3p
- hsa-miR-519b-3p
- hsa-miR-519c-3p
- hsa-miR-545-3p
- hsa-miR-548b-3p
- hsa-miR-548l
- hsa-miR-587
- hsa-miR-616-3p
- hsa-miR-629-3p
- hsa-miR-655-3p
- hsa-miR-7-1-3p
- hsa-miR-890
- hsa-miR-940
